microRNA set: PIANP
Species: Homo sapiens
Database: miEAA, miRTarBase mature

microRNAs (13):
- hsa-miR-28-5p
- hsa-miR-3139
- hsa-miR-3943
- hsa-miR-4313
- hsa-miR-4487
- hsa-miR-6131
- hsa-miR-6512-3p
- hsa-miR-6720-5p
- hsa-miR-6758-5p
- hsa-miR-6849-3p
- hsa-miR-6856-5p
- hsa-miR-708-5p
- hsa-miR-7152-3p
